# JUND CH12LX MM9

Organism: Mus musculus (genes given as human orthologs)
Source: ChEA3, ENCODE ChIP-seq library
Content: genes bound by the factor in one ENCODE ChIP-seq experiment

Putative targets (1152):
A4GALT, AAAS, ABHD16A, ABI1, ACADS, ACBD4, ACOX3, ACTR1B, ADAM19, ADAMTS13, ADAMTS6, ADAP1, ADD1, ADGRE1, ADNP2, ADORA3, ADPGK, ADTRP, AEBP2, AFG3L1P, AFMID, AFTPH, AGBL2, AGGF1, AGPAT4,
AIF1, AIM2, AK5, AKAP13, ALPK2, ALPL, ALS2, AMDHD1, AMFR, AMN, AMN1, ANK2, ANKK1, ANKRD13C, ANKRD24, ANKRD33B, ANKRD34C, ANKRD40, ANKRD54, ANKRD55, ANKS1A, AP2B1, AP5M1, APBB3, APCS,
APTX, ARF1, ARF6, ARFGAP1, ARHGAP11A, ARHGAP19, ARHGDIB, ARID3B, ARID4B, ARL5A, ARL8B, ARMC5, ARMC7, ARMCX5, ARMCX6, ARPC1B, ARPC2, ASB4, ASPA, ASPM, ATAD1, ATF6, ATG16L2, ATP13A3, ATP2A3,
ATP2B4, ATP2C1, ATP5F1D, ATP5MF, ATP6AP2, ATP6V0A1, ATP6V0C, ATP6V0E1, ATP6V1G2, ATP7A, ATRNL1, AURKB, AXIN2, BAG6, BAIAP3, BANP, BATF3, BAZ2B, BBC3, BBOF1, BBS12, BBX, BCL10, BCO2, BCOR,
BECN1, BHLHE40, BICRAL, BID, BIN2, BIRC6, BIVM, BLCAP, BLK, BLNK, BLOC1S6, BLTP3B, BMP8B, BNIP1, BNIP2, BRAF, BRD2, BRF2, BRIP1, BRWD3, BSDC1, BSPRY, BTAF1, BTBD19, BTBD2,
BTBD9, BTF3L4, BTG2, BTK, BTN2A2, BUD31, C3AR1, C7, CALHM5, CALM3, CAMK2A, CAMK2D, CAMKMT, CAND2, CARS2, CASP1, CASP4, CASP7, CASS4, CASTOR2, CBARP, CBLC, CBX5, CCDC122, CCDC15,
CCDC38, CCDC43, CCDC50, CCDC6, CCDC80, CCR1, CCR3, CCR4, CCR5, CCR6, CCR9, CCT6B, CD180, CD274, CD300LG, CD3E, CD40, CD52, CD53, CD5L, CD69, CD70, CD74, CDC42, CDCP1,
CDCP2, CDH17, CDH6, CDHR5, CDIP1, CDK14, CDK5, CDK7, CDKL4, CDKN1A, CENPQ, CEP120, CFAP210, CGGBP1, CH25H, CHD3, CHEK2, CHIT1, CIAO3, CIC, CINP, CKAP4, CLASP2, CLDN4, CLEC1A,
CLIC1, CLIC4, CLINT1, CLIP4, CLK4, CLPP, CLPX, CLSTN3, CMAS, CMSS1, CNBD2, CNGB3, CNIH4, CNPY3, CNTD1, CNTRL, COA3, COBLL1, COQ7, COQ8B, CORO6, CORO7, COX14, CPD, CPSF3,
CPSF7, CRAMP1, CREB1, CREB3L2, CREB5, CREBZF, CRPPA, CRYZL1, CSF1, CSF2RA, CSGALNACT1, CSN3, CSTL1, CTDNEP1, CTLA4, CTNNAL1, CTPS2, CTSE, CUL3, CUL5, CUTA, CWC15, CWH43, CXCL10, CXCR5,
CYBB, CYCS, CYFIP2, CYP20A1, DAAM1, DAB2, DAGLA, DAPK3, DCAF1, DCLRE1A, DCTN3, DDO, DDR1, DDX3Y, DEFB4A, DENND1C, DENND2D, DGKG, DHRS7B, DHX16, DHX30, DHX32, DHX33, DHX38, DHX57,
DKKL1, DLEU2, DLK2, DMAC2L, DMRTB1, DNAAF19, DNAI3, DNAJA2, DOCK2, DOCK4, DOLK, DPY19L4, DPY30, DTD1, DTYMK, DUSP1, DUSP10, DUSP14, DUSP16, DUSP18, DUSP2, DUSP22, DUSP8, DVL1, DYNC1LI1,
DYNC2LI1, DYNLT4, EBI3, ECHDC3, EFTUD2, EGLN2, EHBP1L1, EHD1, EHD3, EIF2AK4, EIF2D, EIF4E3, EIF4ENIF1, EIF5, ELF4, ELL3, ELOB, ELOVL5, ELP5, EML4, ENO3, ENPP5, ENSA, ENTPD1, ENTPD5,
EPCAM, EPS15, ERCC1, ERICH1, ERLIN1, ESCO2, ESRRA, ESYT3, ETNPPL, EVI2A, EVI2B, EXOC5, EXOC6, EZR, F12, F9, FAHD2A, FAIM, FAIM2, FAM117B, FAM124B, FAM133B, FAM167B, FAM43A, FAM89A,
FAM89B, FANCE, FANCI, FANK1, FAS, FBLIM1, FBXL19, FBXO11, FBXO40, FBXW11, FCGR2B, FDXR, FEZ2, FGD2, FGD3, FHIP1B, FHIP2B, FLACC1, FLI1, FLOT1, FOXO3, FURIN, FUT8, GAB3, GADD45G,
GALNT1, GAPVD1, GARIN1A, GARS1, GAS7, GATM, GBP2, GBP3, GBP5, GBP6, GBP7, GCA, GCDH, GCG, GEMIN6, GFRAL, GGPS1, GIMAP4, GIMAP5, GIN1, GJA1, GLIPR1, GLO1, GLRX, GNAI1,
GNAI3, GNAZ, GNS, GOT2, GPATCH2, GPR132, GPR137C, GPR171, GPR174, GPR18, GPR19, GPR34, GPR65, GPR82, GPRASP1, GPX3, GRK2, GRN, GRXCR1, GSTT4, GTF2A1, GTF2F1, GTF2H4, GTF3C5, GTPBP2,
H1-1, H1-8, H2AC11, H2AC25, H2BC11, H3C1, H3C6, H4C1, H4C14, H4C16, H4C9, HAAO, HCFC1R1, HCST, HECA, HELZ2, HERPUD1, HEXIM2, HIGD2A, HILPDA, HIVEP1, HMG20A, HMGB2, HMMR, HNRNPA1,
HNRNPM, HOXB8, HOXC6, HOXD4, HPCAL1, HPS6, HSCB, HSP90AB1, HSPA1B, HTT, IARS1, IARS2, IER2, IER3, IFI44, IFNLR1, IFT140, IFT172, IFT20, IGF2R, IGFBP2, IGSF10, IGSF8, IKZF3, IL10,
IL12B, IL12RB1, IL15, IL15RA, IL21, IL21R, IL2RA, IL2RG, IL4, INF2, ING3, ING4, ING5, INIP, IQGAP3, IRAG2, IRF1, IRF4, ISCA1, ISCU, ITFG1, ITGA4, ITGAX, ITGB1, ITGB1BP1,
ITPRIPL1, ITSN1, JAK2, JAZF1, JPT1, JPT2, JUN, JUND, KAT14, KAT2B, KBTBD11, KBTBD7, KCNQ1OT1, KCTD12, KDM2B, KDM4B, KDM4D, KDM5D, KHSRP, KIF13B, KIF23, KIF2A, KIF5C, KIFC1, KLF10,
KLF11, KLHL15, KMT2E, KRT7, KRTAP3-2, KTN1, KYNU, L2HGDH, L3MBTL3, LACC1, LACTBL1, LAG3, LAMC1, LARP7, LAT2, LBH, LEMD3, LENG8, LETM2, LGALS1, LGALS8, LIMD1, LIME1, LITAF, LMF1,
LMO4, LPCAT3, LPIN1, LPIN2, LPXN, LRCH3, LRP10, LRRC25, LRRFIP2, LRRTM2, LSM14A, LSM2, LSP1, LTB, LUC7L2, LY6G6C, LY75, LY9, LY96, LYZL1, MAD2L1BP, MALT1, MAN2A1, MAP3K19, MAP3K4,
MAP4K3, MAPK6, MAPK8IP3, MASP2, MBTD1, MCL1, MCM5, MCM6, MCOLN2, MCOLN3, MCRIP1, MDC1, MED29, MEIOB, MEN1, METAP1, METTL17, METTL21A, MGAT2, MGAT4A, MGMT, MILR1, MIR10B, MIR21, MIR22HG,
MIR491, MIR9-2, MLST8, MMP27, MMUT, MND1, MNT, MORN2, MPP2, MPP4, MPZL3, MRI1, MRPL16, MRPL3, MRPL58, MRPS18B, MRPS22, MRTFA, MS4A1, MSH5, MT3, MTRF1L, MX1, MXD1, MXRA8,
MYBPH, MYH2, MYL6, MYO1E, MYO1H, N4BP2L1, NAA20, NAALAD2, NAF1, NAPA, NAPSA, NARS1, NCAPH, NCKAP1, NCKIPSD, NCOR1, NDE1, NDFIP1, NDUFB10, NDUFB6, NEAT1, NECAP1, NEIL2, NEK8, NEMF,
NEMP1, NF1, NFKBIE, NFKBIL1, NFYA, NHLRC2, NIBAN1, NINJ2, NLRX1, NME1, NOP16, NOP58, NOS2, NOTCH1, NPHP1, NQO2, NR1D1, NRARP, NRL, NT5DC3, NT5E, NUBP2, NUBPL, NUDCD2, NUDT18,
NUDT3, NUFIP1, NUP188, NUP58, OARD1, OCIAD1, OCIAD2, ODAD4, OLA1, OPTN, ORMDL3, OSGEPL1, OSGIN2, OTOS, OXSM, P2RY12, P2RY13, P4HB, PACSIN1, PAF1, PAFAH1B2, PAIP1, PARD6G, PCDH12, PCDH17,
PCDHB10, PCDHGA2, PCGF5, PDAP1, PDCD1, PDCL3, PDHB, PDXDC1, PELP1, PET117, PEX7, PFN1, PGAP6, PGP, PHF10, PHF6, PHKB, PHOSPHO2, PHYH, PIGH, PIGV, PIK3CA, PIK3CG, PIK3IP1, PIK3R3,
PIK3R6, PIM1, PINX1, PIPOX, PKN2, PKNOX1, PLAU, PLCD3, PLEK, PLEKHH2, PLP2, PLPP1, PLSCR1, PMEPA1, POGLUT2, POLD4, POLE, POLR1H, POLR1HASP, POLR2M, POM121, PON2, POSTN, POU2AF1, POU2F2,
PPAN, PPIG, PPIP5K2, PPM1B, PPM1M, PPP1R10, PPP1R11, PPP1R15B, PPP1R21, PPP2R1A, PPP2R2D, PPP2R5B, PPP4R1, PRC1, PREPL, PREX1, PRKCE, PRNP, PRPSAP1, PRRC2A, PRRG4, PRSS41, PSD4, PSMA5, PSMB1,
PSMB8, PSMD11, PSMD8, PSORS1C2, PTCH1, PTK2, PTPN1, PTPN22, PTPRC, PTPRS, PXMP2, PYCR1, QSER1, RAB11B, RAB11FIP1, RAB30, RAB35, RAB3B, RAB3GAP2, RAB40B, RAB44, RABGAP1L, RAD18, RAD23A, RAD51C,
RASGRP3, RASSF2, RBBP7, RBL2, RBM25, RBM27, RBM47, RCC2, RCCD1, RCHY1, RDM1, RECQL5, RFX7, RGS2, RHOA, RHOB, RHOJ, RHOQ, RIOK2, RIPOR2, RLBP1, RNASE13, RNF149, RNF157, RNF167,
RNF183, RNF19B, RNFT1, RNPS1, RNU11, RORB, RPA2, RPF1, RPH3A, RPL10, RPL13, RPL23A, RPL26, RPL36AL, RPL38, RPL39L, RPL7L1, RPS18, RPS4X, RPS6KL1, RPS9, RRM2, RRP8, RUFY1, RUNX1,
RUNX3, S1PR1, SAA1, SAP30BP, SAPCD1, SARS1, SASH3, SAT1, SBDS, SCAMP2, SCAND1, SCARB1, SCARB2, SCARNA8, SCN2A, SCPEP1, SCRN1, SCT, SCYL2, SDC4, SDHAF2, SEC11C, SEC16B, SEC23B, SEC24D,
SEC63, SELPLG, SEPTIN7, SESN2, SESN3, SETD2, SFT2D1, SFT2D2, SGCD, SH2B3, SH2D4B, SH3BP5L, SH3GL1, SHCBP1, SHKBP1, SIAH3, SIPA1L1, SIRT6, SKIDA1, SKIL, SLAMF6, SLAMF8, SLC13A1, SLC1A4, SLC1A5,
SLC20A2, SLC25A11, SLC25A19, SLC25A39, SLC25A44, SLC25A45, SLC25A5, SLC25A51, SLC35A4, SLC35B2, SLC35D1, SLC38A7, SLC43A3, SLC46A3, SLC4A2, SLC6A12, SLC9A1, SLCO5A1, SMAP1, SMARCE1, SMG5, SMG6, SMIM3, SMIM5, SNAI1,
SNAPC5, SNORA20, SNORA64, SNORA69, SNORA70, SNORD42A, SNORD42B, SNORD4A, SNORD52, SNORD68, SNRNP200, SNRPA, SNRPC, SNTB2, SNX11, SNX16, SNX20, SNX30, SNX32, SNX9, SOCS5, SOS1, SOSTDC1, SP3, SPAG11A,
SPAG9, SPATA17, SPCS3, SPDYA, SPIRE2, SPRED2, SPRYD4, SPSB3, SPTY2D1, SQSTM1, SRBD1, SRGN, SRP19, SRPK3, SRR, SSC5D, SSH2, ST3GAL1, ST7, ST8SIA6, STARD4, STAT3, STK32A, STK40, STX11,
SUCO, SUSD3, SYNGR2, SYNPO, SYTL1, TACO1, TAF11, TAF7L, TANC2, TANK, TAP2, TAPBP, TBC1D15, TBC1D25, TBCC, TBCE, TBL3, TBP, TCEA2, TCEAL9, TCF25, TCHHL1, TCTA, TDG, TECPR2,
TET2, TEX14, TEX36, TGIF1, THADA, THAP6, THOC6, THTPA, THUMPD3, TIAL1, TICAM1, TIMD4, TIMM22, TINAGL1, TINF2, TIPRL, TIRAP, TK1, TLCD1, TLE6, TLR3, TLR4, TLR9, TM9SF4, TMED3,
TMEM101, TMEM128, TMEM140, TMEM151B, TMEM154, TMEM183A, TMEM184B, TMEM192, TMEM242, TMEM62, TMEM65, TMEM71, TMPO, TMUB2, TNF, TNFAIP1, TNFRSF13B, TNFRSF8, TNFSF14, TNFSF8, TNRC18, TPD52L2, TRAF1, TRAF7, TRAFD1,
TREML2, TRIB1, TRIM16, TRIM2, TRIM29, TRIM39, TRIM69, TRPV2, TSLIG3A, TSPYL1, TTC1, TTC4, TTC7A, TTLL7, TUBB3, TUBB6, TUBGCP6, TUG1, TVP23B, TXNDC12, TXNDC16, TXNL4B, TXNRD1, TYW1, TYW2,
U2AF1, UBALD2, UBAP1, UBB, UBC, UBD, UBE2V1, UBE4A, UBL7, UBR2, UBXN11, UBXN4, UCK1, UFSP2, UGT1A10, UNC119B, UNK, UQCC2, URM1, USP25, USP28, USP40, USP44, UTP18, UTRN,
UTY, VAMP2, VANGL2, VARS1, VASP, VAV1, VIM, VMO1, VPS25, VPS37C, VPS51, VPS52, VPS54, WDFY2, WDFY4, WDR24, WDR43, WDR44, WDR45, WDR62, WSB1, XBP1, XPO1, XRCC5, XRN2,
YEATS4, YJU2, YKT6, YLPM1, YPEL4, YPEL5, YWHAH, ZAR1L, ZBTB10, ZBTB11, ZBTB21, ZBTB32, ZC3H4, ZCCHC13, ZFAND2A, ZFAND3, ZFAND5, ZFP36L1, ZFP91, ZKSCAN1, ZMAT3, ZMYM4, ZMYND11, ZMYND8, ZNF106,
ZPBP2, ZWINT
